Organism: Homo sapiens
Source: Enrichr library DepMap CRISPR GeneDependency CellLines 2023
Set type: genes whose CRISPR knockout reduces the fitness of a cancer cell line
Resource: https://depmap.org/

Genes (455):
EIF5AL1, ZFP36L2, RSRC2, DPH2, MRPL51, KPNA2, FANCE, UCHL5, SLC25A1, ILK, TAF13, NMNAT1, NDUFB11, PHF12, THAP12, MRPS2, NSMCE4A, RHOF, PTK2, UBR5, MRPS26, SCYL1, GATC, PRDX1, FERMT3,
MAN1A2, REM1, KIAA2013, SRM, MIEN1, FAF1, AARS2, MRPS6, ATP1B3, COX6C, NXT1, PMVK, RPUSD4, DUSP10, GLRX5, UBAP2L, TBC1D10C, BRD1, SHROOM3, TMEM11, PGM3, GNA13, C12orf56, GFM1, KIF18B,
SORT1, ACSL3, MT1F, SMS, SGK1, NDUFB8, COX5B, UBIAD1, TEFM, FANCM, CYC1, ADAMTSL4, TFAP2C, MRPL28, FANCF, MRPL15, UQCRB, MED10, EPC2, ATP23, TIMM8A, KEAP1, C14orf119, RMND1, TIMM17A,
TYRO3, NDUFA5, CCDC12, LSM12, NDUFB5, DDX28, TMEM151A, PDS5A, MYO10, MRPS35, TMCO6, FOXRED1, NDUFA2, SAMD4B, COA3, NDUFA1, WAC, RBM5, ATP5IF1, TAFAZZIN, HNRNPD, MRPS25, NUDT16L1, MRPL50, OR4N2,
MRPL9, SFTA2, ZDHHC24, COX15, RASGRP2, RHOA, COX6B1, VPS45, NDUFAF3, GLI4, C1QTNF4, PCNX3, COA5, COG4, ZNF143, TTYH2, PNISR, H2AC7, SULT1A1, SOX5, MBTPS2, INTS10, POLE3, MCMBP, LCMT1,
LIN9, DLST, C1orf122, AHR, ENPP7, DOCK7, MANF, MDM2, MRPL54, SLC31A1, TRMT10C, SYNCRIP, CEP97, NACC1, ZNF506, KRTAP5-1, RUNX3, POC1A, ZC3H13, TAF4, COQ2, AKIRIN1, H3C11, KNTC1, INHBE,
ARF6, DUSP4, CLPB, P3H1, NSMCE1, ZFR, SRRD, UMPS, WARS2, MRPL17, NDUFV2, GPI, ANKRD52, ACAD9, IPPK, MAPK1, AIP, TSEN34, ZC3H7A, ZFX, TMEM270, SLF2, NIPBL, SLC25A38, PSMG1,
KATNB1, MARK2, POM121, ALG10B, KIF2C, TMEM201, H3C3, CDK5RAP3, IRF4, TIMMDC1, RAPGEF1, SCAF1, CDK10, GOLGA6B, PDSS2, RPRD1B, SIT1, BRCA1, TADA2A, CISD3, AQP7, UBFD1, IBA57, MEAF6, DNLZ,
GATAD2A, SETDB1, MRPL48, MRPL23, FKBP1A, TXNRD1, SLC39A10, TLN1, CLUH, BRAF, CCDC74B, POGZ, DVL1, C11orf86, PDHB, RPUSD3, ZNF91, QRSL1, RMND5A, KLHL11, ARF1, BCS1L, RNF181, MAP3K11, AQP12B,
ACD, NDUFA6, KRTCAP3, LGALS9C, AHNAK, PRCC, SOX9, TSC2, POLG2, COA7, BAP1, PPP6R3, CCS, TGOLN2, PARS2, GOLGA8M, COX10, P2RX3, DHODH, COXFA4, TRIM8, H1-4, C1QBP, ASF1A, RBSN,
MRPL13, BORCS8, CSDE1, GART, MZT2A, NAF1, CD276, C1orf162, SEC62, ELOA, SPNS1, CNIH4, AP3B1, RND1, NDUFB6, FEM1B, RMI2, CKS2, H2AC8, SDHB, DOLK, SLC35A2, PPIAL4G, SLC4A7, MRPL58,
TIPRL, MRPS30, BRD2, MIPEP, TADA3, TMX2, FBXO22, SCNM1, TWNK, CHKA, PRORP, MRPS18C, RNF168, ITGAV, CFDP1, RNF11, QRICH1, PTTG1, EMC4, NDUFB4, KCNMB4, TBL2, NFKBIE, CDS2, MRPS31,
CYB5B, SRSF9, MT2A, ZFC3H1, UQCR10, CTAGE9, EIF5B, BARD1, SCG5, ATP5PF, GNPNAT1, TMEM242, FARS2, PITRM1, COA6, NDUFAF6, POLG, MPHOSPH6, EEF1AKMT3, DICER1, PPA2, MRM2, MRPL16, NUDT17, MED19,
GALE, SLC38A2, MAEA, NCOA4, SEPHS2, SIGLEC11, NASP, COX11, CNOT2, PET117, SERF2, METTL1, TBC1D10B, COX4I1, PPM1G, NDUFA8, SERTAD3, FOXL2NB, TEDC1, OR6C6, NDUFB2, NDUFAF4, LYPLA1, TKT, LRRC71,
MRPL14, MFSD1, CCDC43, SLC19A3, NDUFS2, LGALS4, NDUFA10, ARMC10, SPR, VCL, ARHGEF7, MGAT2, KLHL34, NANS, CROCC, UGCG, PTMS, PDCD6IP, SOX10, MRPL46, DROSHA, GADD45GIP1, C17orf58, PYM1, FERMT2,
MGA, PPP6C, ATP5MG, MRPL20, IMPDH2, NFRKB, RTRAF, KIF22, TBL1XR1, PHF23, DHX30, GAGE12H, RCOR1, WDR26, STAG2, SNAI2, GJA3, RIC8A, CFAP77, EPN3, HARS2, RASA4, CDK6, DMAC1, KRTAP9-6,
FASN, RAD54L2, PARL, DDA1, SMIM3, GSTM3, ATP5ME, DDX17, RGS14, HMGN1, CFAP410, APH1A, MRPS15, SDR39U1, PAK4, SCO1, CLCC1, NDUFC1, MRPL24, TSC22D2, DNAAF5, BRCA2, ZDHHC18, TRPM4, YWHAG,
E2F3, ZEB2, HAPSTR1, CCDC9, CAD, LAGE3, IGF2, RCC1L, RAB13, CARS2, PABIR1, YME1L1, MRPS18B, SLC29A2, RAB7A, ZNF593, YTHDF2, MON2, ADSS2, ITM2B, TTC14, MAPRE1, CHD8, NME6, ZNF511,
SETD2, POT1, SLMAP, COX8A, HSD17B10

Gene set: M040416
